destruxin B
Homo sapiens, Harmonizome dataset CTD Gene-Chemical Interactions

Link: http://ctdbase.org/detail.go?type=chem&acc=C040424
Set type: chemical
Association: gene-chemical associations by manual literature curation
Measurement: association by literature curation

Genes (26):
CDH1, PARP1, CHUK, BCL2L1, JUN, CDH2, ANXA5, PECAM1, TCF4, BAX, MYC, CTNNB1, NFKBIA, FADD, FOS, VIM, CASP9, RELA, CCND1, SNAI2, BID, CASP8, CASP3, BAK1, BCL2,
BIRC5
